Organism: Rattus norvegicus
Source: miEAA, TransmiR Transcription factors precursor

microRNAs (32):
rno-mir-191a, rno-mir-671, rno-mir-128-1, rno-mir-103-1, rno-mir-702, rno-mir-374, rno-mir-22, rno-mir-106b, rno-mir-3542-2, rno-mir-149, rno-mir-343, rno-mir-3566, rno-mir-6326, rno-mir-425, rno-mir-186, rno-mir-25, rno-mir-421, rno-mir-346, rno-mir-3068, rno-mir-297, rno-mir-9b-2, rno-mir-3099, rno-mir-3064, rno-mir-628, rno-mir-802,
rno-mir-3569, rno-mir-32, rno-mir-874, rno-mir-338, rno-mir-93, rno-mir-1956, rno-mir-146b

microRNA set: Sox10
